Organism: Homo sapiens
Source: Enrichr library BioPlex 2017
Set type: proteins that physically interact with the named protein or belong to its complex
Resource: http://bioplex.hms.harvard.edu/

Genes (10):
AKT1, CDK3, FAT3, NR2F2, NSMCE4A, PSMD9, TPM2, UBB, UBE2O, USP9Y

Set: AKT2
